snRNA export from nucleus
Arabidopsis thaliana, Gene Ontology annotations

The directed movement of snRNA from the nucleus to the cytoplasm.

Identifier: GO:0006408
Synonyms: snRNA export from cell nucleus; snRNA export out of nucleus; snRNA transport from nucleus to cytoplasm; snRNA-nucleus export
Parent terms: is a RNA export from nucleus; is a snRNA transport
Aspect: biological process
Evidence codes: IBA biological aspect of ancestor; IEA electronic annotation

Genes annotated directly (1):
- AT3G20430 (phosphorylated adapter RNA export-like protein): involved in, IEA; IBA
